# neuron projection extension (GO:1990138)

Organism: Danio rerio
Source: FishEnrichr library GO Biological Process 2018
Set type: genes annotated to a Gene Ontology biological process

Genes (32):
- appb (amyloid beta precursor protein b)
- clns1a (chloride nucleotide-sensitive channel 1A)
- col6a3 (collagen, type VI, alpha 3)
- cyfip1 (cytoplasmic FMR1 interacting protein 1)
- fam53b (family with sequence similarity 53 member B)
- fus (FUS DNA/RNA binding protein)
- gemin2 (gem nuclear organelle associated protein 2)
- grna (granulin a)
- grnb (granulin b)
- impact (impact RWD domain protein)
- isl1a (ISL LIM homeobox 1a)
- isl2a (ISL LIM homeobox 2a)
- ist1 (IST1 factor associated with ESCRT-III)
- katna1 (katanin catalytic subunit A1)
- kif1b (kinesin family member 1B)
- llph (LLP homolog, long-term synaptic facilitation factor)
- nrp1a (neuropilin 1a)
- plxna3 (plexin A3)
- plxnb1a (plexin b1a)
- plxnb1b (plexin b1b)
- robo3 (roundabout, axon guidance receptor, homolog 3 (Drosophila))
- sema5a (sema domain, seven thrombospondin repeats (type 1 and type 1-like), transmembrane domain (TM) and short cytoplasmic domain, (semaphorin) 5A)
- smn1 (survival of motor neuron 1, telomeric)
- spast (spastin)
- tardbp
- tardbpa (TAR DNA binding protein a)
- thsd7aa (thrombospondin, type I, domain containing 7Aa)
- tmem59l (transmembrane protein 59-like)
- tppp2 (tubulin polymerization-promoting protein family member 2)
- trarg1a (trafficking regulator of GLUT4 (SLC2A4) 1a (gene/pseudogene))
- ulk1b (unc-51 like autophagy activating kinase 1)
- ulk2 (unc-51 like autophagy activating kinase 2)
